Organism: Homo sapiens
Source: Harmonizome dataset InterPro Predicted Protein Domain Annotations
Set type: protein domain
Association: protein-protein domain associations by sequence similarity to domain signatures
Measurement: association by computational motif search

Genes (17):
CWC27, NKTR, PPIA, PPIAL4A, PPIAL4D, PPIAL4G, PPIB, PPIC, PPID, PPIE, PPIF, PPIG, PPIH, PPIL1, PPIL2, PPIL3, RANBP2

Gene list: Cyclophilin-type peptidyl-prolyl cis-trans isomerase, conserved site
Link: https://www.ebi.ac.uk/interpro/entry/IPR020892
